ZNF250 (zinc finger protein 250)
Homo sapiens, DoRothEA, low-confidence levels D and E

Confidence scale: A (highest, curated) to E (lowest, predicted from motifs or co-expression)

Confidence E, positive mode of regulation (649):
PRKAR1A, APOL2, CRBN, SSX2IP, IRF3, POLR1E, PHF1, MPP2, PRAMEF12, CCDC30, FAF1, PRAMEF7, PAGE2, MUS81, FSD2, SCAPER, VGLL4, RGS6, CCNC, WFDC9, OR2L5, LDB1, VNN2, PCDHA11, TMEM100,
ZMYM3, PIEZO2, RPS6KA6, KIF4B, ZNF836, EXOC6, PPP1R3F, PANK4, MORF4L2, ZNF91, FOCAD, STRA6, ENO2, TP53BP2, TAF5, ING4, MTO1, RNF44, KLRG1, PLCB1, HP1BP3, PPP1R10, GUF1, PLA2G4F, C19orf44,
ZCCHC8, UGT2B11, ABCA9, MRNIP, RBM4, ALDH3A1, PNISR, SQOR, IRAG1, LARS1, ERCC6, KRABD4, TBX15, LYSMD1, KCTD10, PYGM, N4BP2L1, USP21, FYCO1, SPAG11B, PLA2G5, ANKS3, DUSP11, LYPD8, SREK1,
LZTS2, FIRRM, PIK3C2A, SH3BGR, OTOGL, APOOL, PM20D2, CDC5L, ZC3H14, CHTOP, PDZD2, PRRT1, HINFP, TTN, SYNGR1, ZNF33A, SCAMP1, ANK1, CYP4B1, ZNF615, ZNF623, INPP5E, PPP4R3A, PCID2, GHR,
HBE1, DPH7, PPT2-EGFL8, PTGR3, CNKSR2, ZNF568, RYR2, BCORL1, ZFP62, OAZ2, HRH2, ARHGAP39, MTCP1, RXRG, PLEKHG3, ZNF555, IL36B, TUBGCP6, TET3, USP6NL, RBM5, INTS4, MOBP, KRT27, ZNF334,
HSPA13, CSRP1, ACYP1, PURA, KMT2E, EPN2, CFAP161, FAM149B1, GALNT11, OR13A1, BCAS3, WRNIP1, GABRA1, RAB44, MARCHF8, MMP3, ITGB7, RASGRF2, SMR3B, LRIG2, BCL7A, MYO1B, LRCH3, WDR72, ANP32D,
LRRC37B, RCOR3, ERAL1, FLT1, SLC26A9, CHD6, PPP6R3, RFT1, CPNE3, ACTBL2, E2F5, TTBK2, GCLC, NAB2, PSMF1, TBC1D20, DEFA5, DLC1, HEATR3, FAM47B, ARL13A, SLC2A5, TASP1, NDUFAF6, SLC5A12,
IGSF23, DIDO1, RAD21, TSPAN6, SNRPN, CBFA2T2, DHRS9, ZNF567, SAFB2, NPIPB6, TRIM52, IL1R2, NDE1, MAX, ZNF607, HPD, ZNF506, DHRS7, ZNF461, TM2D1, PHF2, HSD17B3, ZNF630, ZNF354B, ATG9B,
TRAK1, RPP40, PHACTR2, DHPS, WDR1, ZNF540, A2ML1, CLK1, PPT2, CPSF7, DIP2A, TSC22D1, TRMT10B, NAPB, PHC1, SLC2A2, C2CD3, TIAL1, KMT5A, PITPNM2, TYRP1, SEMA4C, RRP8, ZNF133, EIF4ENIF1,
SP8, OXSM, SLC26A7, DHRS7B, L3MBTL1, KRTAP3-2, FYB2, NPIPA1, PPP2R2A, UMODL1, NR4A1, SSBP2, TEX22, LGALS12, NPIPB3, UTY, LRSAM1, ERG, ZSCAN18, PCDHA13, SMIM10L2A, PRPSAP1, CDH7, SLC2A13, SPATA21,
KRTAP4-7, ARHGAP24, C15orf40, PHF21A, PRAMEF8, ACBD6, RASEF, MCHR2, RABIF, CDKN1B, MEF2A, FUT2, OR6C65, ABCD4, DCAF17, ENAH, CD19, KAAG1, RANBP10, TANC2, RBM19, ACACB, BSDC1, RAD54L2, LAMTOR3,
FHL5, HYAL4, TUBB6, RAB40B, PRR3, FAM181A, MBD3L2, LRRC23, BLTP3B, ARHGEF16, DVL2, PKN2, TAS2R4, SVEP1, ZNF681, PARP16, STAM, ANKFN1, COL6A6, MTREX, TADA1, WDR59, EIF2D, C2, MSL2,
MBNL2, PRKG2, MREG, TMEM44, DPH5, SLC7A2, ZNF692, OR2M2, IGIP, PLGLB1, CNNM3, NHERF4, EDNRA, IL16, SMCHD1, KRTAP4-9, SACK1E, CDAN1, MEPE, ABCA13, CLP1, LCN8, TREML1, COG7, ZNF571,
ZNF184, USP30, TRAF1, KY, ZNF875, PAGE2B, MAPK13, CARHSP1, NACA2, TJP2, NISCH, ZNF624, SNAPC3, TMED10, ZNF420, ZNF383, OR2AT4, UCKL1, ZBED11, PLAGL1, WDR27, EEF2, SLC67A2, IL20RA, COPS7B,
DDX31, OR1L6, KANSL1, CLDN14, ZNF232, SAFB, CNOT10, RFTN2, ZNF322, STEEP1, KLC1, HSD17B1, PPP2R2B, RPF2, KCTD6, SLC44A5, ZBTB4, NRBP1, SART3, CRAMP1, OR51B5, ACOT1, ELAPOR2, ZDHHC14, ZNF211,
SPAG11A, ARG2, COL11A1, BBS9, ZSCAN26, H3C3, RNASE2, MLLT6, ADAM28, GARNL3, GNRH1, PLAAT5, ATXN7L1, OR2M3, SYBU, PCGF5, KRTAP6-2, VWA3B, SNRPB2, GM2A, BTN2A1, NFRKB, RASA2, TSPAN12, RCAN1,
GADD45GIP1, NRAP, SLC35E2B, MAML1, TIFAB, NMU, MTMR11, ACD, ADIG, RHOBTB3, H2BC26, RAB3IP, TCTN2, SLC71A2, MAP4K4, MACF1, CNNM4, ROPN1B, RAD52, GABARAP, NPIPB5, SEC22B, MRGBP, DICER1, ZNF74,
ODF1, CMC4, AP5S1, MPHOSPH8, RBP4, MDM4, IFT140, SLC39A12, CHRDL2, ADGRG6, R3HDM2, SLC26A11, PPIL4, CDYL, KIF27, SNHG28, SRSF11, LAMA1, EED, DCTN1, ITLN1, MIIP, AMPD1, AGAP3, ASB18,
POU6F2, ZNF33B, TRIR, ZNF778, ACVR1, WDR64, RSRC1, MTRFR, DOP1B, ARL10, NPIPB9, EZH1, ACTRT3, KIAA1328, MED12, PDCD7, MYO5C, SLX9, FBXO42, TMEM200C, DOCK1, SHOC1, SCRN3, ZNF496, IRAK4,
KCNF1, MIB1, PPP2R1A, KANSL3, SCLT1, TCF4, VAV2, TIGD7, MED17, ZFX, NPIPB13, FBXO15, LTBR, GAA, SP140L, PITPNC1, PICALM, PRSS53, TMPRSS11B, CD83, GABARAPL2, PYDC2, ARHGAP25, EMSY, CYTH1,
USP28, FGGY, HERPUD1, POLDIP3, GKAP1, MBOAT1, OR56A1, ZFP14, EPHB6, PLCG1, ARL14EPL, TOPORS, OR10A6, ACOT2, NME7, CFAP43, POLR1F, ABI2, GNGT1, APOM, KITLG, PDGFRL, POGZ, ZDHHC20, TBX19,
VPS54, MEI4, LOXL1, ZNF705B, LINS1, ZNF17, MIB2, RAD51C, OR7G1, LYST, AP3M2, EVA1A, CDK19, PCBD1, GLS, PIANP, CNOT3, MAP3K4, RGL2, COPB2, SYNE1, SOX12, ACHE, ZNF415, MON2,
DUT, GABRR1, PBX2, ZNF227, TNN, TSHZ2, MPZL3, TBC1D2B, TRMO, TNP2, KAZN, NEK10, ZNF705G, UXS1, ZFYVE16, TIAM2, CNTROB, PLPPR1, ZNF248, TMEM232, MRPL38, SUPT20H, ERVW-1, VPS29, SUN1,
SLC15A1, PCNT, RBM12B, PRKACB, RBM4B, WDR44, ATP8B4, ALG13, MET, APBB3, CEP350, ZNF34, LRP5L, PRR14, NSD3, SH2D1B, REV3L, CHD1, OR10A3, ACVR2B, OR2M7, CXCL6, TUT4, GGA2, BLZF1,
OR51E1, RNASE8, PKIA, TNNI1, FCAR, ZMYM5, SMARCA4, TAB2, TUBD1, TFEB, SLC13A1, TEX14, C4orf33, RUBCNL, OR13D1, B4GALT3, STON2, TULP3, IRF2, CHAMP1, TCP10L, OR2M5, SPIN1, CA11, PHF12,
ARMCX1, UBR4, THAP12, PLEKHA8, FBXL20, RGS12, SYT1, ICE2, CEP192, ABCA5, ADPRM, SLC41A2, BLCAP, ZNF862, SLC6A11, RAB3GAP1, CHRM3, KLHL27, ZBTB49, ATXN2, ZFP82, MCM9, ATG16L2, WDR33
